Organism: Mus musculus
Source: miEAA, miRPathDB GO Biological process mature

microRNAs (1):
- mmu-miR-3964

microRNA set: synaptic vesicle exocytosis
